# Chronic Cerebral Hypoperfusion

Organism: Rattus norvegicus
Source: Rat Genome Database disease ontology annotations
Evidence codes: IDA direct assay; IEP expression pattern; IMP mutant phenotype; ISO sequence orthology

A major factor contributing to cognitive decline in age-related neurological disorders. Such a decrease in cerebral blood flow has been associated with Alzheimer disease and vascular dementia.

Genes annotated directly (18):
- Aco1 (aconitase 1): IEP PMID:22639386
- Apoe (apolipoprotein E): IEP PMID:28620701
- App (amyloid beta precursor protein): IEP PMID:11743996
- Bace1 (beta-secretase 1): IEP PMID:28683457
- Bnip3l (BCL2 interacting protein 3 like): IEP PMID:24072673
- Dag1 (dystroglycan 1): IEP PMID:21192954
- Fth1 (ferritin heavy chain 1): IEP PMID:22639386
- Gstp1 (glutathione S-transferase pi 1): treatment, IDA PMID:16645134
- Hcn1 (hyperpolarization-activated cyclic nucleotide-gated potassium channel 1): IEP PMID:24838625
- Hcn2 (hyperpolarization activated cyclic nucleotide gated potassium and sodium channel 2): IEP PMID:24838625
- Hif1a (hypoxia inducible factor 1 subunit alpha): IEP PMID:24072673
- Map3k5 (mitogen-activated protein kinase kinase kinase 5): ISO PMID:24371084
- Mapk14 (mitogen activated protein kinase 14): ISO PMID:24371084
- Mcm2 (minichromosome maintenance complex component 2): IEP PMID:17931356
- Nos3 (nitric oxide synthase 3): IMP PMID:15703700
- Nox1 (NADPH oxidase 1): ameliorates, IMP PMID:24294978
- Src (SRC proto-oncogene, non-receptor tyrosine kinase): treatment, IEP PMID:32184165
- Tfrc (transferrin receptor): IEP PMID:22639386

Identifier: DOID:9007970
Synonyms: CCH
Parent terms: is a brain ischemia
